Organism: Homo sapiens
Source: Gene Ontology annotations
Aspect: molecular function
Evidence codes: IDA direct assay

Genes annotated directly (2):
- TRMT61B (tRNA methyltransferase 61B): enables, IDA PMID:29107537
- TRMT61A (tRNA methyltransferase 61A): enables, IDA PMID:29072297; IDA PMID:29107537

Complexes and other annotated entities (1):
- tRNA (adenine(58)-N(1))-methyltransferase complex: enables, IDA PMID:29072297

GO term: mRNA (adenine-N1-)-methyltransferase activity
Catalysis of the reaction: S-adenosyl-L-methionine + adenine in mRNA = S-adenosyl-L-homocysteine + N(1)-methyladenine in mRNA.
Identifier: GO:0061953
Parent terms: is a mRNA methyltransferase activity
